AFF2
Homo sapiens, miEAA, miRTarBase mature

microRNAs (54):
hsa-miR-143-5p hsa-miR-148a-5p hsa-miR-185-5p hsa-miR-1976 hsa-miR-2113 hsa-miR-22-5p hsa-miR-26a-1-3p hsa-miR-26a-2-3p hsa-miR-3125 hsa-miR-3150b-3p hsa-miR-3175 hsa-miR-3177-5p hsa-miR-3180-5p hsa-miR-370-3p hsa-miR-3916 hsa-miR-3944-5p hsa-miR-4279 hsa-miR-4306 hsa-miR-4644 hsa-miR-4716-3p hsa-miR-4720-3p hsa-miR-4723-5p hsa-miR-4773 hsa-miR-4783-5p hsa-miR-4784
hsa-miR-4786-5p hsa-miR-4804-3p hsa-miR-488-5p hsa-miR-511-3p hsa-miR-520a-5p hsa-miR-525-5p hsa-miR-548aa hsa-miR-548ap-3p hsa-miR-548as-3p hsa-miR-548at-3p hsa-miR-548ay-3p hsa-miR-548t-3p hsa-miR-5584-3p hsa-miR-5698 hsa-miR-603 hsa-miR-645 hsa-miR-6502-3p hsa-miR-6731-5p hsa-miR-6758-5p hsa-miR-6794-5p hsa-miR-6856-5p hsa-miR-6859-5p hsa-miR-6870-5p hsa-miR-6893-3p hsa-miR-7111-5p
hsa-miR-8085 hsa-miR-8485 hsa-miR-877-5p hsa-miR-933
